PSMD13
Homo sapiens, Enrichr library BioPlex 2017

Set type: proteins that physically interact with the named protein or belong to its complex
Resource: http://bioplex.hms.harvard.edu/

Genes (10):
- PSMD12 (proteasome 26S subunit, non-ATPase 12)
- PSMD5 (proteasome 26S subunit, non-ATPase 5)
- CCDC74B (coiled-coil domain containing 74B)
- PSMB3 (proteasome 20S subunit beta 3)
- PSMB9 (proteasome 20S subunit beta 9)
- ADRM1 (ADRM1 26S proteasome ubiquitin receptor)
- PSMD7 (proteasome 26S subunit, non-ATPase 7)
- PSMC5 (proteasome 26S subunit, ATPase 5)
- UCHL5 (ubiquitin C-terminal hydrolase L5)
- CCDC92 (coiled-coil domain containing 92)
